# WASH complex

Organism: Gallus gallus
Source: Gene Ontology annotations
Aspect: cellular component
Evidence codes: IBA biological aspect of ancestor; IEA electronic annotation; ISS sequence or structural similarity

A protein complex that localizes at the surface of endosomes, where it recruits and activates the Arp2/3 complex to induce actin polymerization. In human, the WASH complex is composed of F-actin-capping protein subunits alpha and beta, WASH1, FAM21, KIAA1033, KIAA0196 and CCDC53.

Genes annotated directly (10):
- CAPZA1 (capping actin protein of muscle Z-line alpha subunit 1): part of, ISS; IEA
- CAPZB (capping actin protein of muscle Z-line beta subunit): part of, IEA
- CCDC53 (coiled-coil domain containing 53): part of, IEA; IBA
- RCSD1 (RCSD domain containing 1): part of, IBA
- SNX27 (sorting nexin family member 27): colocalizes with, IEA
- TBC1D23 (TBC1 domain family member 23): colocalizes with, IEA
- WASHC1 (WASH complex subunit 1): part of, IEA; IBA; ISS
- WASHC2C (WASH complex subunit 2C): part of, IBA
- WASHC4 (WASH complex subunit 4): part of, IEA; IBA
- WASHC5 (WASH complex subunit 5): part of, IEA; IBA

Identifier: GO:0071203
Parent terms: is a protein-containing complex; part of cytoplasm
